Relations of Homo sapiens STIL in MSigDB transcription factor motif sets, through Pathway Commons

STIL has its expression controlled by PPARA; TFDP1.